Organism: Caenorhabditis elegans
Source: WormEnrichr library GO Biological Process GeneRIF
Set type: genes linked to the term through PubMed papers that mention both

Genes (17):
bcf-1, bli-3, ced-1, daf-2, egl-9, elt-2, fshr-1, hif-1, hlh-30, hsf-1, mdt-15, ndx-1, npr-1, octr-1, rack-1, skn-1, zip-2

Set: defense response to Gram-negative bacterium (GO:0050829)
